allergic disease
Xenopus laevis, Alliance of Genome Resources disease annotations

An immune system disease that is an exaggerated immune response to allergens, such as insect venom, dust mites, pollen, pet dander, drugs or some foods.

Identifier: DOID:1205
Synonyms: allergic hypersensitivity disease; allergic reaction; allergic reactions; allergies; allergy; atopy
Parent terms: is a immune system disease
Child terms with annotated genes: erythema multiforme (11); drug allergy (49); Sweet syndrome (4); extrinsic asthma (27); pleural tuberculosis (16); aspergillosis (29); hypersensitivity reaction type III disease (16); Delayed Hypersensitivity (83); Immediate Hypersensitivity (423)
Further genes annotated only to more specific terms: 411
Evidence codes: IEA electronic annotation

Associated genes (42):
- ace.L (angiotensin I converting enzyme L homeolog): implicated via orthology, IEA based on ACE (Hsa)
- agt.L (angiotensinogen L homeolog): implicated via orthology, IEA based on AGT (Hsa) | marker via orthology, IEA based on AGT (Hsa)
- agt.S (angiotensinogen S homeolog): marker via orthology, IEA based on AGT (Hsa) | implicated via orthology, IEA based on AGT (Hsa)
- arg1.L (arginase 1 L homeolog): implicated via orthology, IEA based on ARG1 (Hsa)
- arg2.L (arginase 2 L homeolog): implicated via orthology, IEA based on ARG2 (Hsa)
- arg2.S (arginase 2 S homeolog): implicated via orthology, IEA based on ARG2 (Hsa)
- arhgap28.L (Rho GTPase activating protein 28 L homeolog): implicated via orthology, IEA based on ARHGAP28 (Hsa)
- arhgap28.S (Rho GTPase activating protein 28 S homeolog): implicated via orthology, IEA based on ARHGAP28 (Hsa)
- cdhr3.L (cadherin related family member 3 L homeolog): implicated via orthology, IEA based on CDHR3 (Hsa)
- chit1.S (chitinase 1 (chitotriosidase) S homeolog): implicated via orthology, IEA based on CHIT1 (Hsa)
- col6a5.L (collagen type VI alpha 5 chain L homeolog): implicated via orthology, IEA based on COL6A5 (Hsa)
- col6a5.S (collagen type VI alpha 5 chain S homeolog): implicated via orthology, IEA based on COL6A5 (Hsa)
- ctss.L (cathepsin S L homeolog): implicated via orthology, IEA based on CTSS (Hsa)
- ctss.S (cathepsin S S homeolog): implicated via orthology, IEA based on CTSS (Hsa)
- cysltr1.L (cysteinyl leukotriene receptor 1 L homeolog): implicated via orthology, IEA based on CYSLTR1 (Hsa)
- cysltr1.S (cysteinyl leukotriene receptor 1 S homeolog): implicated via orthology, IEA based on CYSLTR1 (Hsa)
- dennd1b.L (DENN/MADD domain containing 1B L homeolog): implicated via orthology, IEA based on DENND1B (Hsa)
- dennd1b.S (DENN/MADD domain containing 1B S homeolog): implicated via orthology, IEA based on DENND1B (Hsa)
- egfr.L (epidermal growth factor receptor L homeolog): implicated via orthology, IEA based on EGFR (Hsa)
- egfr.S (epidermal growth factor receptor S homeolog): implicated via orthology, IEA based on EGFR (Hsa)
- fgf2.L (fibroblast growth factor 2 L homeolog): implicated via orthology, IEA based on FGF2 (Hsa)
- fgf2.S (fibroblast growth factor 2 S homeolog): implicated via orthology, IEA based on FGF2 (Hsa)
- gstm1.S (glutathione S-transferase mu 1 S homeolog): implicated via orthology, IEA based on GSTM1 (Hsa)
- gstp1.L (glutathione S-transferase pi 1 L homeolog): implicated via orthology, IEA based on GSTP1 (Hsa)
- ins.L (insulin L homeolog): implicated via orthology, IEA based on INS (Hsa)
- ins.S (insulin S homeolog): implicated via orthology, IEA based on INS (Hsa)
- kif3a.L (kinesin family member 3A L homeolog): implicated via orthology, IEA based on KIF3A (Hsa)
- kif3a.S (kinesin family member 3A S homeolog): implicated via orthology, IEA based on KIF3A (Hsa)
- lta.L (lymphotoxin alpha L homeolog): implicated via orthology, IEA based on LTA (Hsa)
- lta.S (lymphotoxin alpha S homeolog): implicated via orthology, IEA based on LTA (Hsa)
- ltc4s.2.L (leukotriene C4 synthase, gene 2 L homeolog): implicated via orthology, IEA based on LTC4S (Hsa)
- mif.L (macrophage migration inhibitory factor L homeolog): implicated via orthology, IEA based on MIF (Hsa)
- nos2.L (nitric oxide synthase 2 L homeolog): implicated via orthology, IEA based on NOS2 (Hsa)
- nos2.S (nitric oxide synthase 2 S homeolog): implicated via orthology, IEA based on NOS2 (Hsa)
- npsr1.L (neuropeptide S receptor 1 L homeolog): implicated via orthology, IEA based on NPSR1 (Hsa)
- rcbtb1.L (regulator of chromosome condensation (RCC1) and BTB (POZ) domain containing protein 1 L homeolog): implicated via orthology, IEA based on RCBTB1 (Hsa)
- rcbtb1.S (regulator of chromosome condensation (RCC1) and BTB (POZ) domain containing protein 1 S homeolog): implicated via orthology, IEA based on RCBTB1 (Hsa)
- rora.L (RAR related orphan receptor A L homeolog): implicated via orthology, IEA based on RORA (Hsa)
- rora.S (RAR related orphan receptor A S homeolog): implicated via orthology, IEA based on RORA (Hsa)
- selp.L (selectin P L homeolog): implicated via orthology, IEA based on SELP (Hsa)
- selp.S (selectin P S homeolog): implicated via orthology, IEA based on SELP (Hsa)
- xpc.L (xeroderma pigmentosum, complementation group C L homeolog): implicated via orthology, IEA based on XPC (Hsa)
